Organism: Caenorhabditis elegans
Source: Gene Ontology annotations
Aspect: molecular function
Evidence codes: IPI physical interaction

Genes annotated directly (3):
- lst-4 (PX domain-containing protein;Sorting nexin lst-4): enables, IPI with dyn-1 PMID:21148288
- rin-1 (Protein kinase domain-containing protein;Protein sprint;Rab-GAP TBC domain-containing protein;SH2 domain-containing protein;TLDc domain-containing protein;VPS9 domain-containing protein): enables, IPI with ced-10 PMID:23900541
- wsp-1 (CRIB domain-containing protein): enables, IPI with cdc-42 PMID:19923324

Further genes annotated to more specific terms (64):
- ani-1 (Anillin-like protein 1)
- apt-9 (ADP-ribosylation factor-binding protein GGA1)
- cccp-1 (CARD domain-containing protein)
- ced-12 (Cell death abnormality protein 12)
- cnt-1 (ANK_REP_REGION domain-containing protein;Arf-GAP with coiled-coil, ANK repeat and PH domain-containing protein 2;Truncated cnt-1)
- cyk-1 (WAPL domain-containing protein)
- D2096.11 (GAR domain-containing protein)
- daam-1 (FH2 domain-containing protein)
- dgk-1 (Diacylglycerol kinase)
- ehbp-1 (EH domain-binding protein 1)
- F09F7.5 (CRIB domain-containing protein)
- frl-1 (GBD/FH3 domain-containing protein)
- gasr-8 (uncharacterized protein)
- gex-2 (Cytoplasmic FMR1-interacting protein homolog)
- ggtb-1 (putative geranylgeranyl transferase type-2 subunit beta)
- git-1 (Arf-GAP domain-containing protein)
- golg-4 (GRIP domain-containing protein)
- imb-1 (Importin N-terminal domain-containing protein)
- imb-2 (Importin N-terminal domain-containing protein)
- imb-3 (Importin N-terminal domain-containing protein)
- let-502 (Rho-associated protein kinase let-502)
- lin-10 (Protein lin-10)
- lin-45 (Raf homolog serine/threonine-protein kinase)
- lst-6 (Lateral Signaling Target)
- M116.5 (Calponin homology domain-containing protein)
- max-2 (Serine/threonine-protein kinase max-2;non-specific serine/threonine protein kinase)
- par-6 (Partitioning defective protein 6)
- pkn-1 (protein kinase C)
- plc-1 (1-phosphatidylinositol 4,5-bisphosphate phosphodiesterase epsilon-1;Phosphoinositide phospholipase C)
- R06F6.8 (Guanine nucleotide exchange factor subunit R06F6.8)
- R07G3.8 (CYRIA/CYRIB Rac1 binding domain-containing protein)
- rabx-5 (Rab5 GDP/GTP exchange factor)
- ran-2 (Ran GTPase-activating protein 2)
- ran-4 (putative nuclear transport factor 2)
- rbf-1 (Rabphilin-1)
- rbg-1 (Rab3 GTPase-activating protein catalytic subunit)
- rbg-2 (Rab3 GTPase-activating protein regulatory subunit)
- rfip-2 (FIP-RBD domain-containing protein)
- ric-19 (Resistance to inhibitors of cholinesterase protein 19)
- rilp-1 (RILP-like protein 1)
- rlbp-1 (Rho-GAP domain-containing protein)
- rme-6 (Receptor-mediated endocytosis protein 6)
- rod-1 (Kinetochore-associated protein rod-1)
- rsf-1 (Ras association domain-containing protein 1 homolog)
- rund-1 (RUN domain-containing protein)
- soc-2 (Leucine-rich repeat protein soc-2)
- sql-1 (GRIP domain-containing protein)
- srgp-1 (Rho-GAP domain-containing protein)
- swan-1 (WD_REPEATS_REGION domain-containing protein)
- syd-1 (Rho GTPase-activating protein syd-1)
- T10D4.6 (SAM domain-containing protein)
- T16G12.6 (Exportin-T)
- tbc-11 (Rab GTPase-activating protein tbc-11)
- tbc-8 (Rab GTPase-activating protein tbc-8)
- tir-1 (ADP-ribosyl cyclase/cyclic ADP-ribose hydrolase;NAD(+) hydrolase tir-1;Sterile alpha and TIR motif-containing protein 1)
- uig-1 (PH domain-containing protein;Protein vav)
- unc-10 (Rab-3-interacting molecule unc-10)
- unc-89 (Muscle M-line assembly protein unc-89)
- vps-39 (CNH domain-containing protein;Vacuolar protein sorting-associated protein 39 homolog)
- vps-52 (Vacuolar protein sorting-associated protein 52 homolog)
- xpo-1 (Exportin-1 C-terminal domain-containing protein;Importin N-terminal domain-containing protein)
- xpo-2 (Exportin-2;Exportin-2 C-terminal domain-containing protein)
- xpo-3 (Exportin-T)
- Y25C1A.7 (Protein YIPF;Yip1 domain-containing protein)

GO term: GTPase binding
Binding to a GTPase, any enzyme that catalyzes the hydrolysis of GTP.
Identifier: GO:0051020
Parent terms: is a enzyme binding
Child terms with annotated genes: small GTPase binding (66)
